Disease: microcephaly, growth deficiency, seizures, and brain malformations
Species: Drosophila melanogaster
Database: Alliance of Genome Resources disease annotations
Description: A syndrome that is characterized by intrauterine growth retardation, postnatal growth deficiency with severe microcephaly, and poor or absent psychomotor development, and that has material basis in homozygous mutation in the WDR4 gene on chromosome 21q22.
Identifier: DOID:0081051
Synonyms: MIGSB
Parent terms: is a microcephaly; is a epilepsy; is a syndrome; is a Growth Disorders; is a Nervous System Malformations
Evidence codes: IEA electronic annotation

Associated genes (1):
- wuho (wuho): implicated via orthology, IEA based on WDR4 (Hsa)
